Organism: Candida dubliniensis CD36
Source: Gene Ontology annotations
Aspect: biological process
Evidence codes: IEA electronic annotation

Genes annotated directly: acts upstream of or within, IEA (11):
CD36_29920, RFC4, CD36_50560, POL30, RFC3, RFC1, RFC2, RAD14, SGS1, CD36_13030, RFC5

Further genes annotated to more specific terms (2):
HYS2, POL3

GO term: UV-damage excision repair
A DNA repair process that is initiated by an endonuclease that introduces a single-strand incision immediately 5' of a UV-induced damage site. UV-damage excision repair acts on both cyclobutane pyrimidine dimers (CPDs) and pyrimidine-pyrimidone 6-4 photoproducts (6-4PPs).
Identifier: GO:0070914
Synonyms: UV-damaged DNA endonuclease-dependent excision repair; UVDE-dependent excision repair; UVER
Parent terms: is a DNA repair; is a cellular response to UV
Child terms with annotated genes: DNA synthesis involved in UV-damage excision repair (2)
